abnormal brain theta wave pattern
Mus musculus, Mouse Genome Informatics, Mammalian Phenotype annotations of single-gene genotypes

any anomaly in the standard pattern of rhythmic and rapid fluctuation of electrical potential in the 4-7 or 8 Hz range between parts of the brain, often visualized on an electroencephalogram (EEG)

Identifier: MP:0014623
Synonyms: abnormal theta oscillations; abnormal theta waveform
Parent terms: is a abnormal brain wave pattern

Genes whose perturbation gives this phenotype (7):
- Nalcn (sodium leak channel, non-selective): Nalcn<Drl>/Nalcn<+> PMID:27806374
- Ryr2 (ryanodine receptor 2, cardiac): Ryr2<tm1Slh>/Ryr2<+> PMID:27482086
- Ap3d1 (adaptor-related protein complex 3, delta 1 subunit): Ap3d1<mh>/Ap3d1<mh> PMID:20664521
- Shank3 (SH3 and multiple ankyrin repeat domains 3): Shank3<tm1.1Cya>/Shank3<tm1.1Cya> PMID:31275112
- Git1 (GIT ArfGAP 1): Git1<Gt(FHCRC-GT-S10-12C1)Sor>/Git1<Gt(FHCRC-GT-S10-12C1)Sor> PMID:21499268
- Ube3a (ubiquitin protein ligase E3A): Ube3a<tm1Jwf>/Ube3a<+> PMID:15921919
- Lrrc4b (leucine rich repeat containing 4B): Lrrc4b<tm1Lex>/Lrrc4b<tm1Lex> PMID:31166939
